Curated Gene Ontology annotations of one organism
Evidence codes: ISS sequence or structural similarity

host cell cytoplasm (cellular component, GO:0030430)
- Q65399 (Genome polyprotein): located in, ISS

host cell cytoplasmic vesicle (cellular component, GO:0044161)
- Q65399: located in, ISS

host cell nucleus (cellular component, GO:0042025)
- Q65399: located in, ISS

Organism: Bean common mosaic necrosis virus NL-3
